# Chsy3

Organism: Mus musculus
Source: miEAA, miRTarBase mature

microRNAs (2):
mmu-miR-466m-3p, mmu-miR-466o-3p
